Organism: Mus musculus
Source: miEAA, miRTarBase mature

microRNAs (1):
- mmu-miR-181b-5p

microRNA set: Ccdc58
